Gene set: TG(14:1(9Z)/20:2n6/18:3(9Z,12Z,15Z))
Species: Homo sapiens
Database: Harmonizome dataset HMDB Metabolites of Enzymes
Link: http://www.hmdb.ca/metabolites/HMDB48131
Set type: metabolite
Association: protein-metabolite associations by manual literature curation
Measurement: association by literature curation

Genes (34):
- APOA1 (apolipoprotein A1)
- APOA4 (apolipoprotein A4)
- APOA5 (apolipoprotein A5)
- APOB (apolipoprotein B)
- APOC3 (apolipoprotein C3)
- APOE (apolipoprotein E)
- CD36 (CD36 molecule (CD36 blood group))
- CEL (carboxyl ester lipase)
- CES1 (carboxylesterase 1)
- CETP (cholesteryl ester transfer protein)
- CPT1A (carnitine palmitoyltransferase 1A)
- CPT1B (carnitine palmitoyltransferase 1B)
- CPT2 (carnitine palmitoyltransferase 2)
- DGAT1 (diacylglycerol O-acyltransferase 1)
- DGAT2 (diacylglycerol O-acyltransferase 2)
- LIPA (lipase A, lysosomal acid type)
- LIPC (lipase C, hepatic type)
- LIPE (lipase E, hormone sensitive type)
- LIPF (lipase F, gastric type)
- LIPG (lipase G, endothelial type)
- LPL (lipoprotein lipase)
- MGLL (monoglyceride lipase)
- MOGAT1 (monoacylglycerol O-acyltransferase 1)
- MOGAT2 (monoacylglycerol O-acyltransferase 2)
- MOGAT3 (monoacylglycerol O-acyltransferase 3)
- MTTP (microsomal triglyceride transfer protein)
- P4HB (prolyl 4-hydroxylase subunit beta)
- PLB1 (phospholipase B1)
- PNLIP (pancreatic lipase)
- PNLIPRP1 (pancreatic lipase related protein 1)
- PNLIPRP2 (pancreatic lipase related protein 2 (gene/pseudogene))
- PNPLA3 (patatin like domain 3, 1-acylglycerol-3-phosphate O-acyltransferase)
- PNPLA4 (patatin like domain 4, phospholipase and triacylglycerol lipase)
- SLC27A1 (solute carrier family 27 member 1)
